# short QT syndrome

Organism: Rattus norvegicus
Source: Rat Genome Database disease ontology annotations
Evidence codes: ISO sequence orthology; ISS sequence or structural similarity

A heart conduction disease that is characterized by heart arrhythmia defined as a short QT interval on an EKG (less than 300 ms) that does not significantly change with heart rate, tall and peaked T waves, and a structurally normal heart.

Genes annotated directly (7):
- Cacna1c (calcium voltage-gated channel subunit alpha1 C): ISO from ClinVar PMID:20031608
- Cacna2d1 (calcium voltage-gated channel auxiliary subunit alpha2delta 1): ISO from ClinVar PMID:25741868
- Cacnb2 (calcium voltage-gated channel auxiliary subunit beta 2): ISO from ClinVar PMID:25741868
- Kcnh2 (potassium voltage-gated channel subfamily H member 2): ISO from ClinVar PMID:19413965; ISS from MouseDO
- Kcnj2 (potassium inwardly-rectifying channel, subfamily J, member 2): ISO from ClinVar PMID:25741868
- Trpm4 (transient receptor potential cation channel, subfamily M, member 4): ISO from ClinVar PMID:25741868
- Vcl (vinculin): ISO from ClinVar PMID:25741868

Further genes annotated to more specific terms (2):
- Slc4a3 (solute carrier family 4 member 3)
- Kcnq1 (potassium voltage-gated channel subfamily Q member 1)

Identifier: DOID:0050793
Parent terms: is a heart conduction disease; is a syndrome; is a Cardiac Arrhythmias
Child terms with annotated genes: Short QT Syndrome 2 (1); Short QT Syndrome 3 (1); Short QT Syndrome 7 (1); Short QT Syndrome 1 (2)
